Cell type: Macrophage, Adipose tissue
Species: Mus musculus
Database: CellMarker 2.0
Cell Ontology: CL:0000235
Papers: Endotoxaemia leads to major increases in inflammatory adipokine gene expression in white adipose tissue of mice. Pflugers Archiv : European journal of physiology 2008 (PMID 18677510) | An alternative model for studying age-associated metabolic complications: Senescence-accelerated mouse prone 8. Experimental gerontology 2017 (PMID 28843510) | miR155 deficiency aggravates high-fat diet-induced adipose tissue fibrosis in male mice. Physiological reports 2017 (PMID 28947593) | Adipocyte-specific expression of C-type natriuretic peptide suppresses lipid metabolism and adipocyte hypertrophy in adipose tissues in mice fed high-fat diet. Scientific reports 2018 (PMID 29391544) | Lipid-Associated Macrophages Control Metabolic Homeostasis in a Trem2-Dependent Manner. Cell 2019 (PMID 31257031) | The Interplay Between Tissue Niche and Macrophage Cellular Metabolism in Obesity. Frontiers in immunology 2020 (PMID 32038642) | Distinct iNKT Cell Populations Use IFNγ or ER Stress-Induced IL-10 to Control Adipose Tissue Homeostasis. Cell metabolism 2020 (PMID 32516575) | KLF4 (Kruppel-Like Factor 4)-Dependent Perivascular Plasticity Contributes to Adipose Tissue inflammation. Arteriosclerosis, thrombosis, and vascular biology 2020 (PMID 33054397)
Tissue: Adipose tissue
Condition: normal

Marker genes (12):
- Ptprc (protein tyrosine phosphatase receptor type C): experiment (PMID 33054397)
- Itgax (integrin alpha X): experiment (PMID 28947593)
- Trem2 (triggering receptor expressed on myeloid cells 2): review (PMID 32038642)
- Cd63 (CD63 antigen): experiment (PMID 31257031)
- CD301: review (PMID 32038642)
- Mrc1 (mannose receptor, C type 1): reported as CD206; experiment (PMID 28947593); review (PMID 32038642)
- Fcgr1 (Fc receptor, IgG, high affinity I): reported as CD64; review (PMID 32038642)
- Arg1 (arginase, liver): experiment (PMID 32516575)
- Itgam (integrin alpha M): experiment (PMID 31257031, 33054397); review (PMID 32038642)
- Adgre1 (adhesion G protein-coupled receptor E1): reported as F4/80; experiment (PMID 18677510, 28843510, 28947593, 29391544, 31257031, 32516575, 33054397, 34403503); review (PMID 32038642)
- Cd14 (CD14 antigen): experiment (PMID 32516575)
- Cd9 (CD9 antigen): experiment (PMID 31257031); review (PMID 32038642)
